Relations of Homo sapiens LEMD1 in MSigDB transcription factor motif sets, through Pathway Commons

LEMD1 has its expression controlled by ATF3; CRX; FOXF2; FOXJ2; FOXO1; FOXO4; GATA1; HAND1; HMGA1; HNF1A; IRF1; LEF1; LHX3; NR3C1; PDX1; PRRX2; SPI1; SRY; TCF3; VSX1.